pros-1 (Homeobox protein prospero homolog 1)
Caenorhabditis elegans, TransmiR v3, ChIP-seq

Level 1: binding at a predicted promoter (3):
cel-mir-239a cel-mir-249 cel-mir-52

Level 2: binding at a promoter supported by high-throughput data (1):
- cel-mir-2215
